protein localization to synapse (GO:0035418)
Caenorhabditis elegans, WormEnrichr library Coexpression Predicted GO Biological Process 2018

Set type: genes predicted for the term from their co-expression with genes already linked to it

Genes (200):
aat-5, abts-3, ace-2, acr-12, acy-1, acy-2, acy-3, aex-3, amt-3, apa-2, atgp-1, B0198.3, bar-1, bug-1, cab-1, camt-1, cca-1, ccb-1, cccp-1, cdka-1, ceh-18, cfi-1, cha-1, che-12, che-3,
ckr-2, clip-1, cmk-1, cpna-5, daf-37, daf-4, daf-5, daf-8, deb-1, dep-1, dgk-1, dlk-1, dop-2, dop-5, dyc-1, dyn-1, dys-1, eat-4, eat-6, egl-10, egl-19, egl-2, egl-21, egl-30, egl-8,
exc-5, exc-7, F10E7.9, F21D12.3, flp-1, fmi-1, frm-3, gar-1, gar-2, gbb-1, gbb-2, gcy-22, gcy-28, gcy-8, gid-2, glc-3, glr-1, gpa-7, gpcp-1, grk-2, hda-4, hif-1, hlb-1, ida-1, jac-1,
jnk-1, jph-1, kcc-2, kin-1, kin-2, kin-29, klc-2, kpc-1, lad-2, lgc-39, lgc-56, lim-4, lin-14, lin-18, lin-2, lin-59, lrk-1, lron-14, madd-2, madd-4, magi-1, mapk-15, marc-5, mca-3, mec-1,
mgl-2, mgl-3, mlk-1, mrp-1, nca-2, ncr-1, ncx-4, nep-2, nhr-3, nkb-1, nlp-14, npr-16, npr-28, olrn-1, osm-1, par-1, pck-1, pde-1, pde-4, pde-6, pdfr-1, plc-1, plx-1, plx-2, ptl-1,
ptp-3, qui-1, rab-3, rbc-1, rbf-1, rig-6, rimb-1, rpm-1, rrc-1, sad-1, saeg-1, sbt-1, scd-2, ser-3, shn-1, slo-1, slo-2, sma-9, snt-4, sol-1, spc-1, stn-1, sup-37, syd-1, syg-1,
tag-180, tax-6, tbc-16, tbc-8, tmc-1, tom-1, tpa-1, trk-1, trp-2, tub-2, twk-17, twk-39, tyra-3, ubc-17, unc-10, unc-103, unc-104, unc-13, unc-14, unc-16, unc-18, unc-2, unc-25, unc-31, unc-32,
unc-33, unc-36, unc-41, unc-43, unc-44, unc-49, unc-51, unc-53, unc-58, unc-64, unc-68, unc-7, unc-70, unc-73, unc-77, unc-79, unc-80, unc-82, unc-83, unc-9, vab-10, zag-1, zfh-2, zfp-1, zoo-1
